Organism: Drosophila melanogaster
Source: Alliance of Genome Resources disease annotations
Evidence codes: IEA electronic annotation

Associated genes (1):
- Pex16 (Peroxin 16): implicated, CEA (P{KK107609}unspecified) PMID:35274690; CEC (Df(3L)ri-XT1|Pex16<1>) PMID:21826223; CEA (P{EPgy2}Pex16<EY05323>) PMID:28640802; 2 more | implicated via orthology, IEA based on PEX16 (Hsa)

Disease: peroxisome biogenesis disorder 8A
A Zellweger syndrome that has material basis in homozygous mutation in the PEX16 gene on chromosome 11p11.
Identifier: DOID:0080483
Synonyms: PBD8A; peroxisome biogenesis disorder 8A (Zellweger)
Parent terms: is a peroxisomal biogenesis disorder; is a Zellweger syndrome
